# classic dopamine transporter deficiency syndrome

Organism: Homo sapiens
Source: GenCC gene-disease validity submissions

Genes (1):
- SLC6A3 (solute carrier family 6 member 3): moderate (autosomal recessive, Ambry Genetics); strong (autosomal recessive, Labcorp Genetics (formerly Invitae)) PMID:19478460 PMID:21112253; strong (autosomal recessive, PanelApp Australia) PMID:21112253; definitive (autosomal recessive, G2P)

Identifier: MONDO:0054835
